Gene set: PMC6629629 F2
Species: Homo sapiens
Database: Enrichr library PFOCR Pathways 2023
Study: PMC6629629
Set type: genes read from a pathway figure of a published paper
Resource: https://pfocr.wikipathways.org/

Genes (9):
- TGFA (transforming growth factor alpha)
- MTOR (mechanistic target of rapamycin kinase)
- HGF (hepatocyte growth factor)
- MDM2 (MDM2 proto-oncogene)
- PTEN (phosphatase and tensin homolog)
- GRB2 (growth factor receptor bound protein 2)
- EGF (epidermal growth factor)
- EGFR (epidermal growth factor receptor)
- MET (MET proto-oncogene, receptor tyrosine kinase)
